Organism: Mus musculus
Source: CellMarker 2.0
Tissue: Kidney
Condition: normal

Marker genes (1):
- Itgam (integrin alpha M): experiment (PMID 24586819)

Cell type: Microglial cell, Kidney
Cell Ontology: CL:0000129
Papers: Generation and characterisation of Friedreich ataxia YG8R mouse fibroblast and neural stem cell models. PloS one 2014 (PMID 24586819)
